Gene set: SPRY domain
Species: Homo sapiens
Database: Harmonizome dataset InterPro Predicted Protein Domain Annotations
Link: https://www.ebi.ac.uk/interpro/entry/IPR003877
Set type: protein domain
Association: protein-protein domain associations by sequence similarity to domain signatures
Measurement: association by computational motif search

Genes (91):
TRIM69 TRIM39 TRIM65 HNRNPU TRIM49C CMYA5 TRIM60 BSPRY TRIM49B TRIM9 HERC1 MID2 TRIM35 TRIM62 SPSB1 TRIM15 TRIM58 TRIM64 TRIM4 TRIM49 RFPL3 RFPL4B TRIM5 DDX1 MID1
TRIM21 RNF39 RFPL2 TRIM26 TRIM17 TRIM34 TRIM41 FSD1 TRIM43B SPRYD4 TRIM16 HNRNPUL2 TRIM77 FBXO45 BTN1A1 BTN2A1 BTN3A3 TRIM67 BTNL8 SPRYD7 TRIM38 RNF123 ERMAP TRIM64B TRIM10
TRIM27 RFPL1 BTNL3 TRIM68 RYR2 BTNL9 SPSB3 RFPL4A LOC101930235 RANBP10 TRIM6 RFPL4AL1 TRIM47 HNRNPUL1 TRIM11 TRIM72 TRIM51 SPRYD3 RSPRY1 TRIM16L ASH2L SPSB2 MEFV TRIML2 RYR1
RNF135 TRIM25 TRIM22 FSD2 RYR3 RANBP9 BTN2A2 BTN3A1 TRIM14 TRIML1 TRIM43 SPSB4 TRIM7 TRIM36 FSD1L TRIM50
